Signature: Intestine_Nishigaki05_159genes
Species: Homo sapiens
Database: GeneSigDB
Description: Table 1. Gene candidates activated by cancer-associated hypomethylation
Tissue: Intestine
Study organism: Human
Platform: affy_HG-U95Av2
Source paper: PMID 15781621, Table11

Genes (156):
MSLN, MAGEA4, GALNS, FADS1, FCGR2A, SNX17, GPR161, MAP1A, SAC3D1, RBM38, TRIM31, CDC34, HNRNPH2, NGFR, LRRC15, SLC6A8, THBS1, TAGLN3, ALPG, TFRC, PCDHGC3, TK1, CSF3, ABCC10, PLEKHM1,
ARTN, NFKB2, BAX, UBE2H, ATP6V0A1, FCHO1, TARBP2, BAP1, GBA1, HOMER1, MED20, RGS9, PRPF40A, JAG1, DBP, PICK1, MPP1, LUZP1, IL2RB, AHNAK2, PLD3, KRT17, KNTC1, TNNT1, MSX2,
HSF4, CCHCR1, FBXO46, CRYM, SAR1A, AP3S2, PNMT, KIF1C, UBE3B, SERPINB9, RABGGTA, ZP3, RRAS, STX1A, FGFR2, PADI2, MAGEA1, MAGEA9, RRM2, COPS2, PDLIM7, TRAPPC6A, FSTL3, ABHD2, SPRR2D,
ECM1, DUSP14, EDA, TFR2, ABTB2, PAIP2B, SMARCD3, FLNC, VDR, ERI3, FEZ1, SBF1, BBC3, RND1, SCO2, HMGCS1, PEG10, MSH5, IRF8, LAMC2, KATNB1, ZNF165, STK17B, FRAT2, STAT1,
STX16, SERPINB2, DNM1, PSG11, PPFIA3, CYP4F2, DUSP8, GDPD5, H6PD, MMP10, PFDN6, MCM5, MSMO1, ANKRD1, DHRS2, PRKACG, CRABP2, MT3, ATP11A, ELK1, CDH1, PRODH, PLEC, TNNC1, PPFIA1,
THBS2, GCHFR, BIK, FZR1, UROS, KIF21B, ARC, APOA1, APOBEC3G, FABP6, ZBED4, ATP5F1D, DEPDC5, EMP1, NAB2, DKK1, WFS1, H2AC17, F2RL1, DUSP2, RHOB, NQO2, CTSV, MAPK8IP1, CTAG1B,
ICMT, CDR2L, LTB4R, PCK1, DGCR6, MICAL2
